# Nestor-Guillermo progeria syndrome

Organism: Danio rerio
Source: Alliance of Genome Resources disease annotations
Evidence codes: IEA electronic annotation

A progeroid syndrome that is characterized by lipoatrophy, osteoporosis, and very severe osteolysis. Patients have no cardiovascular impairment, diabetes mellitus, or hypertriglyceridemia, but suffer profound skeletal abnormalities that affect their quality of life and that has material basis in homozygous mutation in the BANF1 gene on chromosome 11q13. Onset is after 2 years of age.

Associated genes (1):
- banf1 (barrier to autointegration nuclear assembly factor 1): implicated via orthology, IEA based on BANF1 (Hsa), baf (Dme), baf-1 (Cel)

Identifier: DOID:0081334
Synonyms: NGPS; PROGERIA SYNDROME, CHILDHOOD-ONSET, WITH OSTEOLYSIS; PSCOO
Parent terms: is a autosomal recessive disease; is a progeroid syndrome; is a Progeria Syndrome, Childhood-Onset; is a Osteolysis
